MP:0001330 abnormal optic nerve morphology
Mus musculus, Enrichr library MGI Mammalian Phenotype 2017

Set type: genes associated with a phenotype

Genes (40):
Opa1 Slc4a3 THUMPD3-AS1 Olfm2 Trp53 Slc17a5 Dcc Otx2 mt-Nd6 Nav2 Fyn Pou4f2 Scyl1 Pax2 Pomgnt1 Gdf11 Mal Nkx6-2 Barhl2 Vsx2 Prkab1 Pxdn Bcl2 Bmp4 Mcoln1
Scn1b Sod2 Vax1 Nr2e1 Gucy1a1 Lmx1b Plp1 Rax Slc1a3 Ntrk2 Opa3 Sptbn4 Cisd2 Rpl24 Atoh7
